# Congenital megaureter

Organism: Homo sapiens
Source: Human Phenotype Ontology gene annotations

A developmental disturbance with extreme ureteral dilatation.

Genes with this phenotype in their diseases (4):
- TBX18 (T-box transcription factor 18): congenital anomalies of kidney and urinary tract 2 (OMIM:143400, 1/12)
- PIGN (phosphatidylinositol glycan anchor biosynthesis class N): Multiple congenital anomalies-hypotonia-seizures syndrome (ORPHA:280633, occasional)
- MED16 (mediator complex subunit 16): Guillouet-Gordon syndrome (OMIM:621220, 1/1)
- PIGT (phosphatidylinositol glycan anchor biosynthesis class T): Intellectual disability-seizures-hypophosphatasia-ophthalmic-skeletal anomalies syndrome (ORPHA:369837, frequent)

Identifier: HP:0008676
Synonyms: Congenital megaloureter; Primary megaloureter; Primary megaureter
Parent terms: is a Hydroureter
